Gene set: PMC8522100-12967 2021 3108 MOESM1 ESM.docx-0-AKT2 AKT2
Species: Homo sapiens
Database: Enrichr library Rummagene kinases
Study: PMC8522100
Set type: gene sets mined from supplementary tables of open-access papers
Resource: https://rummagene.com/

Genes (30):
ERBB2, PDCD1LG2, CDKN2B, EZH2, STK11, HSP90AA4P, LRP1B, MRE11, HSP90AA1, RET, BARD1, JAK1, SMAD4, CDKN2A, SDHA, XRCC2, MED12, GNA11, ELAC2, FAT2, BRIP1, FLT1, PTPN11, CTNNA1, NPM1,
PMS1, MYD88, TOP1, CD274, ATM
